Organism: Rattus norvegicus
Source: Gene Ontology annotations
Aspect: biological process
Evidence codes: IBA biological aspect of ancestor; IDA direct assay; IEA electronic annotation; ISO sequence orthology

Genes annotated directly (7):
- Ccl5 (C-C motif chemokine ligand 5): involved in, IDA PMID:18052723
- Pgf (placental growth factor): involved in, IBA
- Swap70 (switching B-cell complex subunit SWAP70): involved in, ISO
- Vegfa (vascular endothelial growth factor A): involved in, IBA; ISO
- Vegfb (vascular endothelial growth factor B): involved in, IBA; ISO
- Vegfc (vascular endothelial growth factor C): involved in, IBA; IEA; ISO
- Vegfd (vascular endothelial growth factor D): involved in, IBA; ISO

GO term: positive regulation of mast cell chemotaxis
Any process that increases the rate, frequency or extent of mast cell chemotaxis. Mast cell chemotaxis is the movement of a mast cell in response to an external stimulus.
Identifier: GO:0060754
Parent terms: is a positive regulation of leukocyte chemotaxis; is a regulation of mast cell chemotaxis
Regulates: positively regulates mast cell chemotaxis
